microRNA set: GO0021940 positive regulation of cerebellar granule cell precursor proliferation
Species: Rattus norvegicus
Database: miEAA, miRWalk GO mature

microRNAs (3):
rno-miR-1-3p, rno-miR-206-3p, rno-miR-320-3p
